ATG5
Homo sapiens, Harmonizome dataset Pathway Commons Protein-Protein Interactions

autophagy related 5.  (NCBI Entrez Gene Database, 9474)

Link: http://www.ncbi.nlm.nih.gov/gene/9474
Set type: interacting protein
Association: protein-protein associations from low-throughput or high-throughput protein-protein interaction data
Measurement: association by data aggregation

Genes (613):
ABR, ACAP2, ACAT2, ACOT11, ACTN4, ADAM10, ADRM1, AFG2A, AFG3L2, AGK, AGPS, AHNAK, AIDA, AKT1S1, ANKRD11, ANXA1, ANXA11, ANXA2, ANXA3, ANXA4, ANXA5, ANXA6, ANXA7, ANXA9, AP1G1,
AP1M2, AP2A1, AP2B1, AP3D1, APOBEC3B, ARAP1, ARCN1, ARF1, ARF4, ARHGAP35, ARHGAP8, ARHGEF10L, ARL1, ARL2, ARL6IP1, ARL8A, ASAH1, ASPSCR1, ATG10, ATG12, ATG13, ATG14, ATG16L1, ATG16L2, ATG3,
ATG4B, ATG7, ATM, ATP5F1D, ATP5MF, ATP6V0C, ATP6V0D1, ATP6V1A, ATP6V1B2, ATP6V1C1, ATP6V1C2, ATP6V1D, ATP6V1E1, ATP6V1G1, ATP6V1H, BAZ1A, BAZ1B, BCAP29, BCAP31, BCCIP, BECN1, BET1, BIN1, BLOC1S5, BLOC1S6,
CAB39, CACYBP, CADPS2, CALR, CANX, CAPZA1, CASK, CAV1, CCDC12, CCDC50, CCND1, CCT2, CCT3, CCT7, CDC42, CDC42BPB, CDC5L, CDIPT, CDK1, CDK4, CDK5, CDKN2A, CENPV, CFL1, CHD3,
CHD4, CHMP1A, CHMP1B, CHMP2A, CHMP5, CHP1, CISD2, CKAP5, CLINT1, CLTA, CLTC, CMPK1, CNN2, CNN3, CNPY3, COG3, COG4, COL18A1, COMMD3, COPB1, COPB2, COPE, COPG1, COPZ1, CPNE1,
CPNE3, CSNK1A1, CSNK2A2, CTNNB1, CTNND1, DCTN2, DCTN3, DGKK, DGKQ, DIAPH1, DIDO1, DNM2, DNMBP, DOCK1, DOCK5, DOCK6, DST, DUSP3, DYNC1H1, DYNC1I2, DYNC1LI2, ECHS1, ECSIT, EDARADD, EEF1B2,
EHD1, EHD4, EIF2B1, EIF2B2, EIF2B3, EIF2B4, EIF2B5, EIF2D, EIF5B, ELAVL1, ELMO3, EPB41L2, EPHA2, EPS8, EPS8L2, EPS8L3, ERGIC1, ERGIC3, ERLIN1, ERLIN2, EXOC1, EXOC2, EXOC3, EXOC4, EXOC5,
EXOC6, EXOC7, EXOC8, FABP5, FAM120A, FGD4, FGFR1, FLNB, FLOT1, FNBP1L, FRMPD3, FYCO1, GAA, GABARAP, GABARAPL1, GABARAPL2, GAN, GBF1, GDI2, GIGYF2, GLYR1, GNA11, GNAI1, GNAI2, GNAI3,
GNAS, GNB1, GOLIM4, GOLPH3, GOPC, GOSR1, GOSR2, GOT2, GPRC5A, GRB2, GRIPAP1, GSK3B, GSTM3, GXYLT1, GYS1, HADHA, HADHB, HCFC1, HGS, HLA-C, HNRNPA2B1, HOOK1, HPRT1, HSD17B12, HSPA1B,
HSPE1, HTT, IFIH1, IGHA1, IGKV1-5, ILKAP, IMMT, IMPDH2, IPCEF1, IQGAP1, IQGAP2, IQGAP3, IST1, JAK1, KCTD12, KEAP1, KIF1A, KIF20B, KIF2A, KIF4A, KIF5B, KIFC1, KLC1, KLC2, KLC4,
LACRT, LAMP1, LGMN, LGR5, LIN7C, LMO7, LRCH4, LRP10, LRRC59, MAD2L1, MAP1A, MAP1B, MAP1LC3A, MAP1LC3B, MAP1LC3B2, MAP1LC3C, MAP2K3, MAP2K4, MAPK1, MAPK14, MAPK3, MAPK7, MAPK8, MAPK8IP3, MAPKAPK3,
MAPRE1, MARK2, MAVS, MCM2, MCMBP, MDH1, MIF, MOSPD2, MTOR, MVP, MYH10, MYH9, MYL12B, MYL6, MYO7B, MYOF, NAP1L1, NAPG, NCAPG, NDUFB5, NEDD8, NIBAN2, NIPSNAP1, NIPSNAP2, NRAS,
NRBF2, NRBP1, NRF1, NSF, NSMCE3, NUDC, NUP50, OSBP, OSBPL10, OTUB1, P4HB, PA2G4, PAK1, PCDH18, PCMT1, PDCD4, PDCD6, PDCD6IP, PDS5A, PDS5B, PGAM5, PGRMC1, PHB1, PHB2, PIK3C2B,
PIK3C3, PIK3R1, PIK3R4, PIN1, PITPNA, PITPNB, PKN2, PLA2G4A, PLA2G4B, PLEC, PLEK2, PLEKHA2, PLEKHA5, PLEKHA7, PLEKHF2, PLEKHG3, PLEKHH1, PLIN3, PLOD2, PLOD3, PLS1, PPM1A, PPP1CA, PPP1CB, PPP1R7,
PPP1R9B, PPP2CA, PPP4R3A, PPP5C, PRAF2, PRKAB1, PRKAG1, PRKAR2A, PRKCD, PRKCI, PRKDC, PRMT6, PSEN1, PSMA1, PSMA2, PSMA3, PSMA7, PSMC1, PSME3, PTK2, PTP4A1, PTPN1, PUM2, RAB10, RAB11B,
RAB13, RAB14, RAB17, RAB18, RAB19, RAB1A, RAB21, RAB23, RAB2A, RAB33B, RAB35, RAB3GAP1, RAB43, RAB5A, RAB5B, RAB5C, RAB6A, RAB7A, RAB8A, RAB9A, RABAC1, RABEP1, RABL3, RABL6, RAC1,
RACGAP1, RACK1, RALA, RALB, RAN, RANBP1, RANBP17, RANGAP1, RAP1A, RAP1GDS1, RAP2B, RAPGEF4, RASL11A, RASSF5, RB1CC1, RBBP4, RBX1, RCC2, REXO2, RHEB, RHOA, RHOT1, RHOT2, RHPN2, RIF1,
RIGI, RIMS1, RINT1, RMND1, RPL3, RPS16, RPS6KA5, RRAS2, RRM1, RSF1, RSU1, RTN3, RUBCN, RUBCNL, SACM1L, SAR1A, SCAMP1, SCAMP2, SCAMP3, SCARB2, SCFD1, SCFD2, SCP2, SDF4, SEC22B,
SEC23A, SEC31A, SEC61A1, SEC61B, SEH1L, SEL1L, SEPTIN10, SEPTIN11, SEPTIN14, SEPTIN2, SEPTIN7, SEPTIN8, SEPTIN9, SF3A1, SFT2D3, SGK3, SH3GLB1, SH3GLB2, SHB, SIGMAR1, SIRT1, SKP1, SLC25A33, SLC27A4, SLC30A9,
SMAD2, SMAD4, SMC1A, SMC2, SMC3, SMC4, SNAP23, SNAPC4, SNCA, SNF8, SNPH, SNX1, SNX12, SNX13, SNX14, SNX2, SNX3, SNX4, SNX5, SPECC1L, SPTBN1, SQSTM1, SRP14, SRP72, STAG1,
STAM, STAMBPL1, STARD10, STARD5, STAT1, STAT3, STEAP3, STK3, STK4, STOML2, STX12, STX16, STX17, STX18, STX3, STX4, STX5, STXBP2, STXBP3, SWAP70, SYK, SYNE2, SYNJ2BP, TAB2, TAB3,
TAF1, TAGLN2, TAP1, TAP2, TBC1D4, TCOF1, TEC, TECPR1, TERF2, TFCP2, TFRC, TJP1, TJP2, TKT, TLN1, TLN2, TM9SF1, TMED10, TMEM160, TNFAIP8, TOM1, TP53BP2, TPX2, TRAPPC11, TRAPPC12,
TRAPPC3, TRAPPC4, TRAPPC8, TRIM24, TRIM28, TRRAP, TSN, TXLNA, TXLNG, UBC, UCHL1, UCHL3, UHRF1, ULK1, ULK3, UNC93B1, URGCP, USE1, USH1C, USP10, USP11, USP8, USP9X, UVRAG, VAC14,
VAMP3, VAMP7, VAMP8, VAPA, VAPB, VASP, VAV2, VIPAS39, VPS16, VPS18, VPS25, VPS26A, VPS28, VPS29, VPS33A, VPS33B, VPS35, VPS36, VPS37B, VPS4A, VPS4B, VPS51, VTA1, VTI1A, WASF2,
WASHC2A, WASL, WDFY3, WDR82, WIPI1, XPO4, XPO7, XPOT, ZFPL1, ZFYVE1, ZW10, ZWILCH, ZWINT
